Organism: Homo sapiens
Source: Enrichr library GO Biological Process 2026
Set type: genes annotated to a Gene Ontology biological process
Resource: http://www.geneontology.org/

Genes (19):
- SLC25A2 (solute carrier family 25 member 2)
- KMO (kynurenine 3-monooxygenase)
- ABAT (4-aminobutyrate aminotransferase)
- BPHL (biphenyl hydrolase like)
- DAOA (D-amino acid oxidase activator)
- CPS1 (carbamoyl-phosphate synthase 1)
- MMUT (methylmalonyl-CoA mutase)
- KYAT3 (kynurenine aminotransferase 3)
- DPEP1 (dipeptidase 1)
- KYAT1 (kynurenine aminotransferase 1)
- P4HB (prolyl 4-hydroxylase subunit beta)
- MTHFR (methylenetetrahydrofolate reductase)
- NOX4 (NADPH oxidase 4)
- CBS (cystathionine beta-synthase)
- MTRR (5-methyltetrahydrofolate-homocysteine methyltransferase reductase)
- EGLN2 (egl-9 family hypoxia inducible factor 2)
- MTR (5-methyltetrahydrofolate-homocysteine methyltransferase)
- MARS1 (methionyl-tRNA synthetase 1)
- AADAT (aminoadipate aminotransferase)

Gene set: Non-proteinogenic Amino Acid Metabolic Process (GO:0170041)
